GO Biological Process Annotations 2023
Organism: Homo sapiens
Source: Harmonizome
curated annotations of genes with biological processes

## positive regulation of pentose-phosphate shunt
Genes: MLST8, MTOR, RPTOR

## dGDP catabolic process
The chemical reactions and pathways resulting in the breakdown of dGDP, deoxyguanosine diphosphate, (2'-deoxyguanosine 5'-diphosphate). (Gene Ontology, GO_0046067)
Genes: NUDT18

## carbamoyl phosphate biosynthetic process
The chemical reactions and pathways resulting in the formation of carbamoyl phosphate, an intermediate in the urea cycle and other nitrogen compound metabolic pathways. (Gene Ontology, GO_0070409)
Genes: CPS1

## 1-phosphatidyl-1D-myo-inositol 4,5-bisphosphate biosynthetic process
Genes: PIP4K2A, PIP4K2B, PIP4K2C

## nicotinamide riboside metabolic process
The chemical reactions and pathways involving nicotinamide riboside, the product of the formation of a glycosidic bond between ribose and nicotinamide. (Gene Ontology, GO_0046495)
Genes: MTAP, PNP

## regulation of spontaneous neurotransmitter secretion
Genes: PRKN

## neuromast hair cell differentiation
Genes: SLC44A4

## negative regulation of monocyte differentiation
Any process that stops, prevents, or reduces the frequency, rate or extent of monocyte differentiation. (Gene Ontology, GO_0045656)
Genes: APCS, CDK6, HOXA7, MYC

## AMP phosphorylation
The process of introducing a phosphate group into AMP, adenosine monophosphate, to produce ADP. Addition of two phosphate groups produces ATP. (Gene Ontology, GO_0006756)
Genes: AK9

## aminophospholipid translocation
Genes: ATP8A1, ATP8A2

## regulation of hepatocyte proliferation
Any process that modulates the frequency, rate or extent of hepatocyte proliferation. (Gene Ontology, GO_2000345)
Genes: CEACAM1, FBXW7, HPN, MDK, PTN, XBP1

## intestinal folate absorption
Genes: SLC46A1

## leukocyte apoptotic process
Any apoptotic process in a leukocyte, an achromatic cell of the myeloid or lymphoid lineages capable of ameboid movement, found in blood or other tissue. (Gene Ontology, GO_0071887)
Genes: CASP7, CTSL, HCAR2, IL6, IRF3, PLEKHO2

## urate transport
The directed movement of urate into, out of or within a cell, or between cells, by means of some agent such as a transporter or pore. (Gene Ontology, GO_0015747)
Genes: ABCC4, SLC17A1, SLC17A3, SLC22A12, SLC22A13

## regulation of glucosylceramide catabolic process
Any process that modulates the frequency, rate or extent of glucosylceramide catabolic process. (Gene Ontology, GO_2000752)
Genes: PRKCD

## prolyl-tRNA aminoacylation
The process of coupling proline to prolyl-tRNA, catalyzed by prolyl-tRNA synthetase. In tRNA aminoacylation, the amino acid is first activated by linkage to AMP and then transferred to either the 2'- or the 3'-hydroxyl group of the 3'-adenosine residue of the tRNA. (Gene Ontology, GO_0006433)
Genes: EPRS1, PARS2

## negative regulation of neurotransmitter secretion
Any process that stops, prevents, or reduces the frequency, rate or extent of the regulated release of a neurotransmitter. (Gene Ontology, GO_0046929)
Genes: PRKN, PNKD, SLC30A1, SYT11

## response to interleukin-11
Any process that results in a change in state or activity of a cell or an organism (in terms of movement, secretion, enzyme production, gene expression, etc.) as a result of an interleukin-11 stimulus. (Gene Ontology, GO_0071105)
Genes: CITED1, SBNO2

## response to sorbitol
Any process that results in a change in state or activity of a cell or an organism (in terms of movement, secretion, enzyme production, gene expression, etc.) as a result of a sorbitol stimulus. (Gene Ontology, GO_0072708)
Genes: CDT1, KAT7, MAPK13

## ornithine catabolic process
The chemical reactions and pathways resulting in the breakdown of ornithine, an amino acid only rarely found in proteins, but which is important in living organisms as an intermediate in the reactions of the urea cycle and in arginine biosynthesis. (Gene Ontology, GO_0006593)
Genes: OTC

## kidney vasculature development
The process whose specific outcome is the progression of the vasculature of the kidney over time, from its formation to the mature structure. (Gene Ontology, GO_0061440)
Genes: ANGPT1, ANGPT2, TEK

## heterocycle catabolic process
The chemical reactions and pathways resulting in the breakdown of heterocyclic compounds, those with a cyclic molecular structure and at least two different atoms in the ring (or rings). (Gene Ontology, GO_0046700)
Genes: ALDH4A1, CYP2A6, DPEP1, GOT2, HOGA1, PRODH

## response to camptothecin
Any process that results in a change in state or activity of a cell or an organism (in terms of movement, secretion, enzyme production, gene expression, etc.) as a result of a camptothecin stimulus. (Gene Ontology, GO_1901563)
Genes: BLM, RAD51, SPIDR

## pentose catabolic process
The chemical reactions and pathways resulting in the breakdown of a pentose, any monosaccharide with a chain of five carbon atoms in the molecule. (Gene Ontology, GO_0019323)
Genes: DHDH, NUDT5, XYLB

## negative regulation of ovarian follicle development
Genes: AMH, SPAM1

## septum secundum development
The progression of the septum secundum over time, from its initial formation to the mature structure. (Gene Ontology, GO_0003285)
Genes: GATA4, NKX2-5

## ubiquitin-dependent SMAD protein catabolic process
The chemical reactions and pathways resulting in the breakdown of SMAD signaling proteins by ubiquitination and targeting to the proteasome. (Gene Ontology, GO_0030579)
Genes: RNF111, SMURF1, SMURF2, STUB1, TGFB1I1

## purine deoxyribonucleoside catabolic process
The chemical reactions and pathways resulting in the breakdown of any one of a family of organic molecules consisting of a purine base covalently bonded to a sugar deoxyribose (a deoxyribonucleoside). (Gene Ontology, GO_0046124)
Genes: PNP, SORD

## tRNA wobble base cytosine methylation
Genes: NSUN3

## geranylgeranyl diphosphate catabolic process
Genes: PLPP6

